Gene set: IPC298
Species: Homo sapiens
Database: Harmonizome dataset CCLE Cell Line Gene Expression Profiles
Set type: cell line
Association: gene-cell line associations by differential expression of gene across cell lines
Measurement: gene expression by microarray

High expression (283):
IL24, TRPV2, HMG20B, ZNF697, PRMT2, SPATS1, PCMT1, TAF1C, VPS26C, SNX8, TAC1, C10orf90, LINC00589, CIT, P2RX7, FLOT1, ARSG, MAP3K3, CDC16, LOC100506459, PCDHGA11, ATP6V1B2, MYO5A, ANKS1A, MFSD12,
TEX41, SLC20A1, QDPR, LZTS1, PYROXD2, TBC1D16, HTR2B, SLC17A6, SFSWAP, LOC100505592, MAD1L1, TIMP3, GNPTAB, TDRD7, MRGPRX4, XRCC1, ATP5PB, KIN, KXD1, MMP17, SGK1, CHL1-AS2, INPP4B, KLHL27, TRAF3IP2,
CSTB, GET3, SLC67A1-AS, TTYH2, KLHL34, SMG9, SLC27A1, KIF6, MMP8, TMEM229B, RCAN1, LOC285000, MIMS1, TDRD3, MCMDC2, IDI2-AS1, LPAR3, PRDM7, SORT1, PMP2, WDFY1, ANKRD28, LINC00520, LOXL4, NDUFB7,
FBXO7, ARMC9, HCCAT5, LGI3, SMIM29, TAFA2, OCA2, SDCBP, SUGP1, IFT81, TAF7L, TYRP1, ANKRD7, ST3GAL4, SNX12, BIN3, LOC100507477, SNX10, RAB7A, POLR3G, PSMD1, APOLD1, CCDC124, LAMTOR5, LINC00488,
DUSP19, THEM4, ATOX1, CATSPERT, WFDC1, ANKRD30B, C19orf12, ABCB5, LINC00518, INPP5F, OSTM1, CAPN3, BABAM1, DDX20, CLDN20, ARPC1B, OPRD1, SLC5A4, MGC16025, RAD23A, ECD, DAAM2, IL1RAPL1, ZNF428, MRPS18A,
GJA3, LOC152225, CYGB, TIMM50, LOC100507065, WDR3, RPS6KA2, TRIR, TFPT, EPHA3, DSTYK, PIK3CB, LOC100505498, DCT, TRAK2, ST3GAL6, TNFRSF14, WDR47, TFB1M, TRIM63, DUSP10, ADAM23, SLC23A2, ZNF383, S100A1,
ATP1A1, GNAI3, ETV1, CBR3, CA8, GPR137B, KAT2B, CUBN, RENBP, NR2C2AP, GPM6B, MAD2L1BP, CTSK, CPN1, POLB, MC1R, SDC3, SNCA, MOSPD2, BAIAP2L2, FGFBP2, SYDE1, AP1S2, PITPNC1, NFATC2,
ZCCHC9, GSTO1, LOC100507194, RLBP1, SLC16A6, PRKACB, GPAT4, OMG, ADCY1, MVB12A, MLXIP, NHSL1, MITF, STXBP1, PARD6G, HERC2, CD68, KRTAP7-1, XYLB, POU3F3, VAT1, PACSIN2, APOO, STX7, TBC1D14,
DNAJC13, PLP1, UCN2, DYNC1I1, TPCN2, SLC18B1, CC2D2A, MLANA, ST3GAL5, CHST6, CD109, CABLES1, FARSA, SCARB1, HLA-DRB1, MPV17L2, PMEL, KCNAB2, KCTD7, LRMDA, CENPI, ALX1, GJB1, ZCCHC17, MXI1,
PAX3, ARMC6, FOXD3, ADPRH, GNG2, BPESC1, STX10, ANO4, SLC45A2, SHE, MMP1, LIN37, MAPKBP1, LOC727944, ACP5, LGALS3, ANKFN1, TCP11, MRPL34, CD74, GAPDHS, SLAMF7, AFG1L, S100B, LRGUK,
WDR46, PLXNB3, CASQ2, NBPF3, TRIM51, IGSF11, MAPK1, GABRA5, GPR143, TYR, SCML4, C8orf48, SOX10, PKNOX2, FOXR1, ADAMTS3, AUP1, RTCA, CYP27A1, TBC1D7, RNMT, CA14, GYG2, RAB38, ETV5,
SLC17A5, SPIRE1, PTTG1, SGCD, ZNF507, MMP14, TANC1, ACSS3

Low expression (204):
SENP3, MYNN, CNOT2, LOC338963, COLQ, TMEM91, BCAT2, SEC62, ZBTB46, TSC22D2, RNF17, NKX2-2, CDK10, PLCXD3, LOC253044, NRK, CELF1, LRRTM1, ZNF592, NAA20, ZIC5, ZFP62, ATAD3C, IMPG1, LOC100505835,
NEURL1, OR2B3, HCG4B, PRKAR1B, PRDM14, LOC100505912, KRTAP19-3, ADAMTS15, KPNA4, LINC00158, C5orf47, CCT5, EBF3, PRB4, POGLUT2, BRPF3, PRKCI, IL2, NHERF2, LCA5L, LMO1, BNIPL, PCDHA9, PIM1, EXD1,
PFDN1, PASD1, SIRPG, CDHR3, C5AR1, B4GALNT4, EDDM3B, CPSF7, ZC3H11A, SOD3, C1QTNF7, ZMYND10, GJD2, LINC00540, PIDD1, ZNF48, BSN, DUOX1, SOX3, LINC00474, NLRP7, PHF24, RSPO3, FUT1, NAALADL2,
MIS12, RPRD1A, IGSF1, LOC100506083, BBS1, HAL, PADI4, PSTPIP1, SYCE1, ARHGAP39, FOXP4, ZSCAN29, IZUMO2, DEFB129, OGDHL, KLHL25, KIAA0753, NOL4L, NCOR1, ZNF695, CYLC2, ANKRD11, ZNF44, ARHGAP23, TMEM79,
KRT71, C1orf87, ZNF232, LOC283038, IFNA2, CCL1, ABCC1, ZNF474, TRAV13-2, IL18BP, RSL1D1, SPNS3, ADAMTS9-AS1, A4GALT, SLC26A1, KCNB1, H2BC5, PAQR9, IL36B, SLC12A7, PPBP, RPRD2, SERP1, FAM228A, KLHL2,
LHX4, LAMA5, TM4SF4, AIG1, TUG1, IPCEF1, FAM107B, CP, ZNF554, SEC16A, RBP2, GPR65, MAML1, EFNA3, WDR97, ZNF286A, NKIRAS2, ADAR, TRPC4, PTHLH, FAM238C, CABLES2, CD1D, KDM4C, OR51E1,
APBB2, ALDH2, LINC00313, RFPL1, EYA4, WFDC10B, KDM2A, RIMBP2, FOXP1, DUOX2, RFX2, LOC440117, HECTD4, NFKBIA, DRD1, SPATA33, LOC90246, CIMAP1C, NBR2, H2BC13, GALNTL5, KCNJ15, NCBP3, DENND11, PROK2,
PELP1, ERMAP, SLITRK3, CRH, ONECUT1, SPTA1, ZNF740, HAAO, CLEC4E, BIN2, AGRN, TMEM256, MAPK8IP3, C1RL, PRKAG2, FOXP1-IT1, CFAP52, KRT4, MYH3, TCIM, TLR5, LOC728392, GSDMC, CMIP, UCP3,
SFXN5, LOC100507616, CFAP44, CFAP47
